# Intestinal Barrier Dysfunction

Organism: Homo sapiens
Source: miEAA, HMDD precursor

microRNAs (1):
hsa-let-7b
